Organism: Homo sapiens
Source: Harmonizome dataset GO Biological Process Annotations 2023
Set type: biological process
Association: gene-biological process associations from curated gene annotations
Measurement: association by literature curation

Genes (24):
- APOA2 (apolipoprotein A2)
- ABCA7 (ATP binding cassette subfamily A member 7)
- NPC2 (NPC intracellular cholesterol transporter 2)
- ABCA1 (ATP binding cassette subfamily A member 1)
- TSKU (tsukushi, small leucine rich proteoglycan)
- APOC1 (apolipoprotein C1)
- STX12 (syntaxin 12)
- SOAT1 (sterol O-acyltransferase 1)
- SCARB1 (scavenger receptor class B member 1)
- SOAT2 (sterol O-acyltransferase 2)
- ABCG4 (ATP binding cassette subfamily G member 4)
- APOE (apolipoprotein E)
- ABCG1 (ATP binding cassette subfamily G member 1)
- ABCA5 (ATP binding cassette subfamily A member 5)
- APOM (apolipoprotein M)
- APOC2 (apolipoprotein C2)
- APOA5 (apolipoprotein A5)
- NPC1 (NPC intracellular cholesterol transporter 1)
- APOA4 (apolipoprotein A4)
- APOA1 (apolipoprotein A1)
- ABCG5 (ATP binding cassette subfamily G member 5)
- APOC3 (apolipoprotein C3)
- ABCG8 (ATP binding cassette subfamily G member 8)
- ABCA8 (ATP binding cassette subfamily A member 8)

Set: cholesterol efflux
The directed movement of cholesterol, cholest-5-en-3-beta-ol, out of a cell or organelle. (Gene Ontology, GO_0033344)
Link: http://amigo.geneontology.org/amigo/term/GO_0033344
